Generic Transcription Pathway R-HSA-212436
Homo sapiens, Enrichr library Reactome 2022

Set type: genes taking part in a curated pathway
Resource: https://reactome.org/download-data

Genes (1190):
ABCA6, ABL1, ACTL6A, ACTL6B, AGO1, AGO2, AGO3, AGO4, AGRP, AIFM2, AKT1, AKT2, AKT3, ANAPC1, ANAPC10, ANAPC11, ANAPC15, ANAPC16, ANAPC2, ANAPC4, ANAPC5, ANAPC7, APAF1, APOE, AREG,
ARID1A, ARID1B, ARID2, ARID3A, ARTN, ASH2L, ATAD2, ATM, ATP1B4, ATRIP, ATXN3, AURKA, AURKB, AXIN1, BANP, BARD1, BAX, BBC3, BCL2L11, BCL2L14, BCL6, BGLAP, BID, BIRC5, BLK,
BLM, BMP2, BNIP3L, BRCA1, BRD1, BRD2, BRD7, BRIP1, BRPF3, BTG1, BTG2, CALM1, CAMK2A, CAMK2B, CAMK2D, CAMK2G, CAMK4, CARM1, CASP1, CASP10, CASP2, CASP6, CAV1, CBFB, CBX2,
CBX3, CBX4, CBX5, CBX6, CBX8, CCN2, CCNA1, CCNA2, CCNB1, CCNC, CCND1, CCND2, CCND3, CCNE1, CCNE2, CCNG1, CCNG2, CCNH, CCNK, CCNT1, CCNT2, CDC16, CDC23, CDC25C, CDC26,
CDC27, CDC7, CDK1, CDK12, CDK13, CDK2, CDK4, CDK5, CDK5R1, CDK6, CDK7, CDK8, CDK9, CDKN1A, CDKN1B, CDKN2A, CDKN2B, CEBPB, CGB3, CHD3, CHD4, CHEK1, CHEK2, CHGA, CITED1,
CITED2, CITED4, CLDN5, CNOT1, CNOT10, CNOT11, CNOT12, CNOT2, CNOT3, CNOT4, CNOT6, CNOT6L, CNOT7, CNOT8, CNOT9, COL1A1, COL1A2, COMMD3-BMI1, COX14, COX16, COX18, COX19, COX20, COX4I1, COX5A,
COX5B, COX6A1, COX6B1, COX6C, COX7A2L, COX7B, COX7C, COX8A, CPAP, CR1, CRADD, CREB1, CREBBP, CRH, CSF1R, CSF2, CSNK2A2, CSNK2B, CTDP1, CTLA4, CTNNB1, CTSK, CTSL, CTSV, CUL1,
CXXC1, CYCS, DAND5, DAXX, DDB2, DDIT3, DDIT4, DEK, DGCR8, DLL1, DLX5, DLX6, DNA2, DPEP3, DPY30, DYRK2, E2F1, E2F4, E2F5, E2F6, E2F7, E2F8, EED, EGFR, EHMT1,
EHMT2, ELF2, ELL, ELOA, ELOA2, ELOB, ELOC, ELOF1, EP300, EPC1, ERBB2, ERCC2, ERCC3, ESR1, ESR2, ESRRA, ESRRB, ESRRG, EXO1, EZH2, FANCC, FANCD2, FANCI, FASLG, FASN,
FBXO32, FBXW7, FKBP5, FOS, FOXG1, FOXO1, FOXO3, FOXO4, FOXO6, FOXP3, FURIN, FZR1, G6PC1, GAD1, GAD2, GADD45A, GAMT, GATA1, GATA2, GATA3, GATA4, GATAD2A, GATAD2B, GATD3, GDNF,
GLI2, GLI3, GLS2, GLYAT, GNPDA1, GP1BA, GPAM, GPRIN1, GPS2, GPX2, GRIA2, GRIN2A, GRIN2B, GSK3B, GSR, GTF2F1, GTF2F2, GTF2H1, GTF2H2, GTF2H3, GTF2H4, GTF2H5, H2AB1, H2AC14, H2AC19,
H2AC20, H2AC4, H2AC6, H2AC7, H2AJ, H2AX, H2AZ1, H2AZ2, H2BC1, H2BC11, H2BC12, H2BC12L, H2BC13, H2BC14, H2BC15, H2BC17, H2BC21, H2BC26, H2BC3, H2BC4, H2BC5, H2BC9, H3-3B, H3C13, H3C7,
H4C15, HAND2, HDAC1, HDAC10, HDAC11, HDAC2, HDAC3, HDAC4, HDAC5, HDAC6, HDAC7, HDAC8, HDAC9, HEY1, HEY2, HIPK1, HIPK2, HIVEP3, HNF1A, HNF4G, HSPD1, HUS1, IFNG, IGFBP1, IGFBP3,
IHH, IL2, IL2RA, IL3, IL6, ING3, ING5, INS, IRAK1, ITCH, ITGA2B, ITGA4, ITGA5, ITGAL, ITGBL1, JAG1, JMY, JUN, KAT2A, KAT2B, KAT5, KAT6A, KCTD1, KCTD15, KCTD6,
KDM5B, KIT, KLF4, KMT2A, KMT2B, KMT2C, KMT2D, KMT2E, KMT5A, KRABD3, KRABD4, KRABD5, L3MBTL1, L3MBTL2, LAMTOR1, LAMTOR2, LAMTOR3, LAMTOR4, LAMTOR5, LBR, LDB2, LEF1, LGALS3, LIFR, LMO1,
LMO2, LRPPRC, MAF, MAML1, MAML2, MAML3, MAMLD1, MAP2K6, MAP4K2, MAPK1, MAPK11, MAPK14, MAPK3, MAPKAP1, MAPKAPK5, MAX, MBD4, MDC1, MDM2, MDM4, MEAF6, MECP2, MED10, MED12, MED13,
MED14, MED15, MED16, MED17, MED20, MED23, MED24, MED25, MED26, MED27, MED30, MED31, MED4, MED6, MED7, MED8, MEF2C, MEN1, MGA, MLH1, MLST8, MMP13, MNAT1, MOBP, MOV10,
MPZ, MRE11, MSH2, MSTN, MSX2, MTA2, MTOR, MYB, MYBL2, MYC, MYL9, NCOR1, NCOR2, NDRG1, NEDD4L, NELFA, NELFB, NELFCD, NELFE, NFATC2, NFE2, NFKB1, NFYA, NFYB, NFYC,
NKX2-5, NKX3-2, NLRC4, NOC2L, NOP2, NOTCH1, NOTCH2, NOTCH3, NOTCH4, NPM1, NPPA, NPY, NR0B1, NR0B2, NR1D1, NR1D2, NR1H2, NR1H3, NR1H4, NR1I2, NR1I3, NR2C1, NR2C2, NR2C2AP, NR2E1,
NR2E3, NR2F1, NR2F6, NR3C1, NR3C2, NR4A1, NR4A2, NR4A3, NR5A1, NR5A2, NR6A1, NRAS, NRBF2, NRBP1, NUAK1, OCLN, OPRK1, OPRM1, PARP1, PAX5, PBRM1, PCBP4, PCGF2, PCGF5, PCGF6,
PCK1, PCNA, PDPK1, PDZD2, PERP, PF4, PGR, PHC1, PHC2, PHC3, PHF20, PIDD1, PINK1, PIP4K2A, PIP4K2B, PIP4K2C, PIP4P1, PITX2, PLAGL1, PLK2, PLK3, PLXNA4, PMAIP1, PML, PMS2,
POLR1A, POLR1B, POLR2A, POLR2B, POLR2C, POLR2D, POLR2E, POLR2F, POLR2G, POLR2H, POLR2I, POLR2J, POLR2K, POLR2L, POMC, POU4F1, POU4F2, PPARA, PPARD, PPARG, PPARGC1A, PPARGC1B, PPM1A, PPM1D, PPP1R13B,
PPP1R13L, PPP2CA, PPP2CB, PPP2R1A, PPP2R1B, PPP2R5C, PRDM1, PRDM7, PRDX1, PRDX2, PRDX5, PRELID1, PRELID3A, PRKAA1, PRKAA2, PRKAB1, PRKAB2, PRKAG1, PRKAG2, PRKAG3, PRKCA, PRKCB, PRKCQ, PRMT1, PRMT5,
PRMT6, PRR5, PSMA1, PSMA2, PSMA3, PSMA4, PSMA5, PSMA6, PSMA7, PSMA8, PSMB1, PSMB10, PSMB11, PSMB2, PSMB3, PSMB4, PSMB5, PSMB6, PSMB7, PSMB8, PSMB9, PSMC1, PSMC2, PSMC3, PSMC4,
PSMC5, PSMC6, PSMD10, PSMD11, PSMD12, PSMD13, PSMD14, PSMD2, PSMD3, PSMD4, PSMD5, PSMD6, PSMD7, PSMD8, PSMD9, PSME1, PSME2, PSME3, PSME4, PSMF1, PTEN, PTPN1, PTPN11, PTPN4, PVALB,
RABGGTA, RABGGTB, RAD17, RAD50, RAD51, RAD51D, RAD9A, RAD9B, RARA, RARB, RARG, RB1, RBBP4, RBBP5, RBBP7, RBBP8, RBFOX1, RBL1, RBL2, RBM14-RBM4, RBPJ, RBX1, RELA, RETN, REXO2,
RFC2, RFC3, RFC4, RFC5, RFFL, RGCC, RHEB, RHNO1, RICTOR, RING1, RMI1, RMI2, RNASEH2A, RNF111, RNF141, RNF2, RNF34, RNMT, RORA, RORB, RORC, RPA3, RPS27A, RPTOR, RRAD,
RRAGA, RRAGB, RRAGC, RRAGD, RRM2, RRM2B, RSPO3, RUNX1, RUNX2, RUNX3, RXRA, RXRB, RXRG, RYBP, SATB2, SCMH1, SCO1, SCO2, SEM1, SERPINA2, SERPINB13, SERPINE1, SESN1, SESN2, SESN3,
SETD1A, SETD1B, SETD9, SGK1, SIN3A, SIN3B, SIRT1, SIRT3, SKI, SKIL, SKP1, SKP2, SLC2A3, SLC38A9, SLC6A4, SMAD1, SMAD2, SMAD3, SMAD4, SMAD6, SMAD7, SMARCA2, SMARCA4, SMARCB1, SMARCC1,
SMARCC2, SMARCD1, SMARCD2, SMARCD3, SMARCE1, SMURF1, SMURF2, SMYD2, SNW1, SOCS3, SOCS4, SOX2, SOX9, SP7, SPI1, SRC, SREBF1, SSRP1, SST, STAT1, STEAP3, STK11, STUB1, SUMO1, SUPT16H,
SUPT4H1, SUPT5H, SURF1, SUZ12, TACO1, TAF1, TAF10, TAF11, TAF12, TAF13, TAF15, TAF1L, TAF2, TAF3, TAF4, TAF5, TAF6, TAF7, TAF7L, TAF9, TAF9B, TAL1, TBL1X, TBL1XR1, TBP,
TBX5, TCEA1, TCF12, TCF7, TCF7L1, TCF7L2, TEAD1, TEAD2, TEAD3, TEAD4, TFAP2A, TFAP2B, TFAP2C, TFAP2D, TFAP2E, TFDP1, TFDP2, TGFA, TGFB1, TGIF1, TGIF2, THBS1, THRA, THRB, TIGAR,
TJP1, TMEM219, TNFRSF10A, TNFRSF10B, TNFRSF10C, TNFRSF10D, TNFRSF18, TNRC6A, TNRC6B, TNRC6C, TOP3A, TOPBP1, TP53, TP53AIP1, TP53BP2, TP53I3, TP53INP1, TP53RK, TP63, TP73, TPX2, TRIAP1, TRIM28, TRIM33, TRIM63,
TRPC3, TSC1, TSC2, TTC5, TWIST1, TWIST2, TXN2, TXNIP, TXNRD1, UBA52, UBB, UBC, UBE2C, UBE2D1, UBE2D3, UBE2E1, UBE2I, UBE2S, UBL4A, UCMA, USP2, USP7, USP9X, UXT, VDR,
VEGFA, VENTX, WDR5, WRN, WWOX, WWP1, WWTR1, YAF2, YAP1, YBX1, YEATS4, YES1, YWHAB, YWHAE, YWHAG, YWHAH, YWHAQ, YWHAZ, YY1, ZFHX3, ZFP1, ZFP14, ZFP2, ZFP28, ZFP30,
ZFP37, ZFP69, ZFP69B, ZFP90, ZFPM1, ZIK1, ZIM2, ZIM3, ZKSCAN1, ZKSCAN3, ZKSCAN4, ZKSCAN5, ZKSCAN7, ZKSCAN8, ZNF10, ZNF100, ZNF101, ZNF112, ZNF114, ZNF12, ZNF124, ZNF133, ZNF135, ZNF136, ZNF138,
ZNF14, ZNF140, ZNF154, ZNF155, ZNF157, ZNF160, ZNF169, ZNF17, ZNF175, ZNF18, ZNF180, ZNF184, ZNF189, ZNF19, ZNF195, ZNF197, ZNF200, ZNF202, ZNF205, ZNF208, ZNF211, ZNF212, ZNF213, ZNF214, ZNF215,
ZNF221, ZNF222, ZNF223, ZNF224, ZNF225, ZNF226, ZNF227, ZNF23, ZNF233, ZNF234, ZNF235, ZNF248, ZNF25, ZNF250, ZNF253, ZNF254, ZNF256, ZNF257, ZNF26, ZNF263, ZNF266, ZNF267, ZNF268, ZNF273, ZNF274,
ZNF28, ZNF282, ZNF285, ZNF286A, ZNF287, ZNF3, ZNF30, ZNF300, ZNF302, ZNF304, ZNF311, ZNF317, ZNF320, ZNF324, ZNF324B, ZNF331, ZNF333, ZNF334, ZNF337, ZNF33A, ZNF33B, ZNF34, ZNF343, ZNF347, ZNF350,
ZNF354A, ZNF354B, ZNF354C, ZNF37A, ZNF382, ZNF383, ZNF385A, ZNF394, ZNF398, ZNF41, ZNF415, ZNF416, ZNF417, ZNF418, ZNF419, ZNF420, ZNF425, ZNF426, ZNF429, ZNF43, ZNF430, ZNF431, ZNF432, ZNF433, ZNF436,
ZNF439, ZNF440, ZNF441, ZNF442, ZNF443, ZNF445, ZNF446, ZNF45, ZNF454, ZNF460, ZNF461, ZNF470, ZNF471, ZNF473, ZNF479, ZNF480, ZNF483, ZNF484, ZNF485, ZNF486, ZNF490, ZNF492, ZNF493, ZNF496, ZNF500,
ZNF506, ZNF510, ZNF514, ZNF517, ZNF519, ZNF521, ZNF528, ZNF529, ZNF530, ZNF540, ZNF543, ZNF544, ZNF546, ZNF547, ZNF548, ZNF549, ZNF550, ZNF551, ZNF552, ZNF554, ZNF555, ZNF556, ZNF557, ZNF558, ZNF559,
ZNF560, ZNF561, ZNF562, ZNF563, ZNF564, ZNF565, ZNF566, ZNF567, ZNF568, ZNF569, ZNF570, ZNF571, ZNF573, ZNF577, ZNF582, ZNF583, ZNF584, ZNF585A, ZNF585B, ZNF586, ZNF587, ZNF589, ZNF595, ZNF596, ZNF597,
ZNF599, ZNF600, ZNF605, ZNF606, ZNF607, ZNF610, ZNF611, ZNF613, ZNF614, ZNF615, ZNF616, ZNF619, ZNF620, ZNF621, ZNF624, ZNF625, ZNF626, ZNF627, ZNF641, ZNF649, ZNF655, ZNF658, ZNF660, ZNF662, ZNF664,
ZNF665, ZNF667, ZNF668, ZNF669, ZNF670, ZNF671, ZNF675, ZNF676, ZNF677, ZNF678, ZNF679, ZNF680, ZNF681, ZNF682, ZNF684, ZNF688, ZNF689, ZNF691, ZNF692, ZNF696, ZNF697, ZNF699, ZNF70, ZNF700, ZNF701,
ZNF703, ZNF704, ZNF705A, ZNF705D, ZNF705G, ZNF706, ZNF707, ZNF708, ZNF709, ZNF71, ZNF710, ZNF711, ZNF713, ZNF714, ZNF716, ZNF717, ZNF718, ZNF721, ZNF724, ZNF726, ZNF727, ZNF729, ZNF730, ZNF732, ZNF735,
ZNF736, ZNF737, ZNF738, ZNF74, ZNF740, ZNF746, ZNF747, ZNF749, ZNF750, ZNF75A, ZNF75D, ZNF761, ZNF764, ZNF77, ZNF770, ZNF771, ZNF772, ZNF773, ZNF774, ZNF775, ZNF776, ZNF777, ZNF778, ZNF782, ZNF785,
ZNF786, ZNF79, ZNF790, ZNF791, ZNF792, ZNF793, ZNF799, ZNF804B, ZNF839, ZNF860, ZNF875, ZNF92, ZNF99, ZSCAN25, ZSCAN32
